membrane tubulation
Macaca mulatta, Gene Ontology annotations

A membrane organization process resulting in the formation of a tubular projection. This may face inwardly (as in tubular membrane invaginations) or outwardly (as in endosomal tubules).

Identifier: GO:0097749
Parent terms: is a membrane organization
Child terms with annotated genes: endosome membrane tubulation (4)
Aspect: biological process
Evidence codes: IBA biological aspect of ancestor; IEA electronic annotation

Genes annotated directly (4):
- CIBAR1 (CBY1 interacting BAR domain containing 1): involved in, IEA
- SH3GL2 (SH3 domain containing GRB2 like 2, endophilin A1): involved in, IBA
- OPA1 (OPA1 mitochondrial dynamin like GTPase): involved in, IEA
- DNM2 (dynamin 2): involved in, IEA

Further genes annotated to more specific terms (4):
- TMCC1 (transmembrane and coiled-coil domain family 1)
- CORO1C (coronin 1C)
- SNX5 (sorting nexin 5)
- SNX1 (sorting nexin 1)
